Neural crest stem cell, Brain
Homo sapiens, CellMarker 2.0

Papers: Identification of Embryonic Neural Plate Border Stem Cells and Their Generation by Direct Reprogramming from Adult Human Blood Cells. Cell stem cell 2019 (PMID 30581079)
Tissue: Brain
Condition: normal

Marker genes (4):
- SOX10 (SRY-box transcription factor 10): experiment (PMID 30581079)
- BGN (biglycan): experiment (PMID 30581079)
- TFAP2A (transcription factor AP-2 alpha): experiment (PMID 30581079)
- KANK4 (KN motif and ankyrin repeat domains 4): experiment (PMID 30581079)
